Pathway: NAD salvage pathway II
Species: Mus musculus
Database: MouseCyc, ConsensusPathDB

Genes (12):
- Acp3 (acid phosphatase 3)
- Nmnat3 (nicotinamide nucleotide adenylyltransferase 3)
- Acp7 (acid phosphatase 7, tartrate resistant)
- Nmnat1 (nicotinamide nucleotide adenylyltransferase 1)
- Acp2 (acid phosphatase 2, lysosomal)
- Acp6 (acid phosphatase 6, lysophosphatidic)
- Acp5 (acid phosphatase 5, tartrate resistant)
- Nmrk2 (nicotinamide riboside kinase 2)
- Nmnat2 (nicotinamide nucleotide adenylyltransferase 2)
- Nudt12 (nudix hydrolase 12)
- Pxylp1 (2-phosphoxylose phosphatase 1)
- Acp1 (acid phosphatase 1, soluble)
